Gene set: L-694,247
Species: Homo sapiens
Database: Harmonizome dataset DGIdb Drug Targets 2026
Link: https://dgidb.org/results?searchType=drug&searchTerms=L-694,247
Set type: drug
Association: protein-drug associations by data aggregation and curation
Measurement: association by data aggregation

Genes (7):
HTR1D, HTR1B, HTR1A, CYP2C19, CYP1A2, CYP2D6, CYP3A4
